Relations of Homo sapiens DNAAF11 in curated interaction databases, through Pathway Commons

DNAAF11 interacts with CACYBP (BioGRID) [PMID 26344197]; CHEK1 (IntAct/BioGRID) [PMID 28514442, 33961781]; DDX6 (IntAct/BioGRID) [PMID 32296183]; DHPS (IntAct/BioGRID) [PMID 28514442]; EZR (IntAct/BioGRID) [PMID 30021884]; HNF4A (BIND) [PMID 14988562]; HSF2 (IntAct) [PMID 25036637]; LRCH3 (IntAct/BioGRID) [PMID 32296183]; LSM2 (IntAct/BioGRID) [PMID 32296183]; MEOX2 (BioGRID) [PMID 32296183]; PHLPP2 (IntAct/BioGRID) [PMID 28514442, 33961781]; PLEKHF2 (IntAct/BioGRID) [PMID 32296183]; PODN (IntAct/BioGRID) [PMID 32296183]; PPP1R7 (IntAct/BioGRID) [PMID 27173435]; PRAMEF17 (BioGRID) [PMID 33961781]; SCRIB (IntAct/BioGRID) [PMID 25036637, 28514442, 33961781]; SSX7 (IntAct/BioGRID) [PMID 32296183]; TERF1 (IntAct/BioGRID) [PMID 32296183]; TSC22D2 (BioGRID) [PMID 27337956]; TTC23L (IntAct/BioGRID) [PMID 32296183].